Organism: Homo sapiens
Source: Harmonizome dataset Rummagene Transcription Factor Associations 2026
Set type: transcription factor
Association: gene-transcription factor associations from automated text-mining of biomedical literature
Measurement: association by text-mining

Genes (31):
- NME8 (NME/NM23 family member 8)
- NME9 (NME/NM23 family member 9)
- NMRK2 (nicotinamide riboside kinase 2)
- NMS (neuromedin S)
- NNAT (neuronatin)
- NOG (noggin)
- NOS1 (nitric oxide synthase 1)
- NOX3 (NADPH oxidase 3)
- NOX5 (NADPH oxidase 5)
- NPAS4 (neuronal PAS domain protein 4)
- NPFFR2 (neuropeptide FF receptor 2)
- NPIPA7 (nuclear pore complex interacting protein family member A7)
- NPIPA8 (nuclear pore complex interacting protein family member A8)
- NPIPB3 (nuclear pore complex interacting protein family member B3)
- NPIPB7 (nuclear pore complex interacting protein family member B7)
- NPIPB8 (nuclear pore complex interacting protein family member B8)
- NPIPB9 (nuclear pore complex interacting protein family member B9)
- NPPA (natriuretic peptide A)
- NPR1 (natriuretic peptide receptor 1)
- NPY (neuropeptide Y)
- NPY4R (neuropeptide Y receptor Y4)
- NPY5R (neuropeptide Y receptor Y5)
- NR0B1 (nuclear receptor subfamily 0 group B member 1)
- NR2E1 (nuclear receptor subfamily 2 group E member 1)
- NR5A1 (nuclear receptor subfamily 5 group A member 1)
- NRG1 (neuregulin 1)
- NRG3 (neuregulin 3)
- NRIP2 (nuclear receptor interacting protein 2)
- NRK (Nik related kinase)
- NRN1L (neuritin 1 like)
- NRSN1 (neurensin 1)

Set: PMC7616986-EMS181817-supplement-Supplemenatry_tables.pdf-675-NME2_NME2
Study: PMC7616986
